Organism: Rattus norvegicus
Source: Gene Ontology annotations
Aspect: biological process
Evidence codes: IMP mutant phenotype; ISO sequence orthology; ISS sequence or structural similarity

Genes annotated directly (5):
- P2rx1 (purinergic receptor P2X 1): acts upstream of or within, ISO
- Adra2b (adrenoceptor alpha 2B): involved in, IMP PMID:18054907
- Atp2b1 (ATPase plasma membrane Ca2+ transporting 1): involved in, ISS; ISO
- Zdhhc21 (zDHHC palmitoyltransferase 21): involved in, ISO
- Map2k1 (mitogen activated protein kinase kinase 1): involved in, IMP PMID:10198244

Further genes annotated to more specific terms (12):
- Arhgap42 (Rho GTPase activating protein 42)
- C3 (complement C3)
- Calhm5 (calcium homeostasis modulator family member 5)
- Chrm3 (cholinergic receptor, muscarinic 3)
- Dock4 (dedicator of cytokinesis 4)
- Dock5 (dedicator of cytokinesis 5)
- Htr7 (5-hydroxytryptamine receptor 7)
- Mir21 (microRNA 21)
- Mylk (myosin light chain kinase)
- Oxgr1 (oxoglutarate receptor 1)
- Rhoa (ras homolog family member A)
- Stub1 (STIP1 homology and U-box containing protein 1)

GO term: regulation of vascular associated smooth muscle contraction
Any process that increases the frequency, rate or extent of vascular smooth muscle contraction.
Identifier: GO:0003056
Synonyms: regulation of vascular smooth muscle contraction
Parent terms: is a regulation of smooth muscle contraction; is a regulation of vasoconstriction
Regulates: regulates vascular associated smooth muscle contraction
Child terms with annotated genes: regulation of vein smooth muscle contraction (1); negative regulation of vascular associated smooth muscle contraction (5); positive regulation of vascular associated smooth muscle contraction (5); regulation of artery smooth muscle contraction (1)
